translational termination
Dictyostelium discoideum, Gene Ontology annotations

The process resulting in the release of a polypeptide chain from the ribosome, usually in response to a termination codon (UAA, UAG, or UGA in the universal genetic code).

Identifier: GO:0006415
Synonyms: translation termination; translational complex disassembly
Parent terms: is a protein-containing complex disassembly; part of translation
Child terms with annotated genes: cytoplasmic translational termination (1); mitochondrial translational termination (2)
Aspect: biological process
Evidence codes: IBA biological aspect of ancestor; IEA electronic annotation

Genes annotated directly (7):
- abcE1 (4Fe-4S ferredoxin, iron-sulfur binding domain-containing protein): involved in, IBA
- DDB_G0272142 (hypothetical protein): involved in, IEA
- DDB_G0278505 (hypothetical protein): involved in, IBA
- erf1 (eukaryotic petide chain release factor subunit 1): involved in, IEA
- eRF3 (hypothetical protein): involved in, IBA
- prfA (class I peptide chain release factor): involved in, IEA
- prfB (class I peptide chain release factor): involved in, IEA; IBA

Further genes annotated to more specific terms (1):
DDB_G0268518
